Organism: Homo sapiens
Source: TFLink, small- and large-scale evidence (part 3 of 4)

Targets, continued:
MRPS21, MRPS22, MRPS23, MRPS24, MRPS25, MRPS26, MRPS27, MRPS28, MRPS30, MRPS31, MRPS33, MRPS34, MRPS35, MRPS7, MRPS9, MRRF, MRS2, MRTFA, MRTFB, MRTO4, MS4A1, MS4A14, MS4A6A, MS4A6E, MS4A7,
MSANTD1, MSANTD2, MSANTD3, MSANTD4, MSC, MSGN1, MSH2, MSH3, MSH4, MSH5, MSH6, MSI1, MSI2, MSL2, MSL3, MSMO1, MSMP, MSRB1, MST1, MST1R, MSTO1, MSX1, MSX2, MT1A, MT1E,
MT1F, MT1G, MT1X, MT2A, MTA2, MTA3, MTAP, MTARC1, MTARC2, MTBP, MTCH2, MTCL1, MTCL2, MTCL3, MTCP1, MTDH, MTERF1, MTERF2, MTERF3, MTERF4, MTF1, MTF2, MTFP1, MTFR1, MTFR1L,
MTFR2, MTG1, MTG2, MTHFD1, MTHFD1L, MTHFD2, MTHFD2L, MTHFS, MTHFSD, MTIF2, MTIF3, MTLN, MTM1, MTMR1, MTMR10, MTMR12, MTMR14, MTMR2, MTMR4, MTMR8, MTMR9, MTNAP1, MTNR1A, MTO1, MTOR,
MTPN, MTR, MTRES1, MTREX, MTRF1, MTRF1L, MTRFR, MTSS1, MTSS2, MTTP, MTURN, MTUS1, MTX1, MTX2, MTX3, MUC1, MUC12, MUC13, MUC19, MUC21, MUCL1, MUCL3, MUS81, MUSK, MUTYH,
MVD, MVK, MVP, MX1, MX2, MXD1, MXD3, MXI1, MXRA8, MYADM, MYB, MYBBP1A, MYBL2, MYBPC1, MYC, MYCBP2, MYCBPAP, MYCL, MYCN, MYD88, MYEF2, MYEOV, MYG1, MYH10, MYH15,
MYH9, MYL11, MYL12A, MYL12B, MYL5, MYL6, MYL6B, MYLIP, MYNN, MYO10, MYO15B, MYO16, MYO18A, MYO18B, MYO19, MYO1A, MYO1B, MYO1C, MYO1D, MYO1E, MYO1F, MYO1G, MYO3B, MYO5B, MYO5C,
MYO6, MYO7B, MYO9A, MYO9B, MYOCD, MYOF, MYORG, MYOZ3, MYPOP, MYRIP, MYSM1, MYT1, MYT1L, MZB1, MZF1, MZT1, MZT2A, MZT2B, N4BP1, N4BP2, N4BP2L1, N4BP2L2, N4BP3, NAA15, NAA16,
NAA20, NAA25, NAA30, NAA35, NAA38, NAA40, NAA50, NAA60, NAA80, NAAA, NAALADL2, NAB2, NABP1, NABP2, NACA, NACAD, NACC1, NADK, NADK2, NAE1, NAF1, NAGA, NAGK, NAGLU, NAGPA,
NAIF1, NAMPT, NANOS1, NANOS3, NANP, NANS, NAP1L1, NAP1L2, NAPA, NAPB, NAPEPLD, NAPRT, NARF, NARS1, NARS2, NAT1, NAT10, NAT14, NAT2, NAV1, NAV2, NAV3, NAXE, NBAS, NBEA,
NBEAL1, NBEAL2, NBL1, NBN, NBPF1, NBPF11, NBPF12, NBPF3, NBR1, NCAM1, NCAPD2, NCAPD3, NCAPG, NCAPG2, NCAPH, NCAPH2, NCBP1, NCBP2, NCBP2AS2, NCBP2L, NCBP3, NCDN, NCEH1, NCF2, NCF4,
NCK1, NCKAP5, NCKAP5L, NCKIPSD, NCLN, NCOA1, NCOA2, NCOA3, NCOA4, NCOA6, NCOA7, NCOR1, NCOR2, NCR2, NCSTN, NDC1, NDC80, NDE1, NDEL1, NDOR1, NDRG1, NDRG2, NDRG4, NDST2, NDST4,
NDUFA10, NDUFA11, NDUFA12, NDUFA13, NDUFA2, NDUFA3, NDUFA5, NDUFA6, NDUFA7, NDUFA9, NDUFAB1, NDUFAF1, NDUFAF2, NDUFAF3, NDUFAF4, NDUFAF5, NDUFAF6, NDUFAF7, NDUFB1, NDUFB10, NDUFB2, NDUFB3, NDUFB4, NDUFB5, NDUFB6,
NDUFB7, NDUFB8, NDUFB9, NDUFC1, NDUFC2, NDUFC2-KCTD14, NDUFS1, NDUFS2, NDUFS3, NDUFS4, NDUFS5, NDUFS6, NDUFS7, NDUFS8, NDUFV1, NDUFV2, NDUFV3, NEBL, NECAB1, NECAB3, NECAP1, NECAP2, NECTIN1, NECTIN2, NECTIN3,
NECTIN4, NEDD1, NEDD4, NEDD4L, NEDD8, NEDD8-MDP1, NEDD9, NEFM, NEIL1, NEIL2, NEIL3, NEK1, NEK10, NEK11, NEK2, NEK4, NEK6, NEK8, NEK9, NELFA, NELFB, NELFCD, NELFE, NELL1, NEMF,
NEMP1, NEO1, NES, NET1, NETO2, NEU1, NEURL2, NEURL4, NEUROD1, NEUROD4, NEUROD6, NEUROG2, NEUROG3, NEXN, NF1, NF2, NFASC, NFAT5, NFATC1, NFATC2, NFATC2IP, NFATC3, NFATC4, NFE2, NFE2L1,
NFE2L2, NFIA, NFIB, NFIC, NFIX, NFKB1, NFKB2, NFKBIA, NFKBIB, NFKBID, NFKBIE, NFKBIL1, NFKBIZ, NFRKB, NFS1, NFU1, NFX1, NFXL1, NFYA, NFYB, NFYC, NGDN, NGLY1, NGRN, NHEJ1,
NHERF1, NHLRC1, NHLRC2, NHLRC3, NHP2, NHSL1, NHSL2, NIBAN2, NIBAN3, NICN1, NID1, NIF3L1, NIFK, NIN, NINJ1, NIP7, NIPA2, NIPAL3, NIPBL, NIPSNAP1, NIPSNAP2, NIPSNAP3A, NIPSNAP3B, NIT1, NKAP,
NKAPD1, NKIRAS1, NKIRAS2, NKRF, NKTR, NKX1-2, NKX2-2, NKX2-3, NKX2-6, NKX3-2, NKX6-1, NLE1, NLGN2, NLGN4X, NLK, NLRC4, NLRC5, NLRP1, NLRP4, NLRX1, NMB, NMBR, NMD3, NME1, NME2,
NME3, NME5, NME6, NME7, NMI, NMNAT1, NMNAT3, NMRAL1, NMRK1, NMRK2, NMT1, NMT2, NNT, NOA1, NOAZFP, NOB1, NOC2L, NOC3L, NOC4L, NOCT, NOD1, NOG, NOL10, NOL11, NOL12,
NOL3, NOL4, NOL6, NOL7, NOL8, NOL9, NOLC1, NOM1, NONO, NOP10, NOP14, NOP16, NOP2, NOP53, NOP56, NOP58, NOP9, NOPCHAP1, NOS1, NOS1AP, NOS3, NOSIP, NOSTRIN, NOTCH1, NOTCH4,
NOTO, NOX4, NOXA1, NOXO1, NPAS1, NPAT, NPC1, NPC2, NPDC1, NPHP1, NPHP3, NPHS1, NPL, NPM1, NPM3, NPNT, NPPB, NPPC, NPR1, NPRL2, NPRL3, NPTN, NPW, NPY1R, NQO1,
NQO2, NR0B2, NR1D1, NR1D2, NR1H2, NR1H3, NR1I3, NR2C1, NR2C2, NR2C2AP, NR2E1, NR2F1, NR2F2, NR2F6, NR3C1, NR3C2, NR4A1, NR4A2, NR4A3, NR5A2, NR6A1, NRARP, NRAS, NRBF2, NRBP1,
NRCAM, NRDC, NRDE2, NREP, NRF1, NRG1, NRG4, NRIP3, NRL, NRN1, NRN1L, NRP1, NRP2, NRXN1, NRXN2, NRXN3, NSA2, NSD1, NSD2, NSD3, NSF, NSFL1C, NSL1, NSMAF, NSMCE1,
NSMCE2, NSMCE3, NSMCE4A, NSMF, NSRP1, NSUN2, NSUN3, NSUN4, NSUN5, NSUN6, NSUN7, NT5C, NT5C1B, NT5C1B-RDH14, NT5C2, NT5C3A, NT5DC1, NT5DC2, NT5DC4, NT5E, NT5M, NTAN1, NTAQ1, NTHL1, NTMT1,
NTMT2, NTN4, NTNG1, NTNG2, NTPCR, NTRK1, NTRK2, NTRK3, NTS, NUAK2, NUB1, NUBP1, NUBP2, NUBPL, NUCB1, NUCB2, NUCKS1, NUCLEOLIN, NUDC, NUDCD1, NUDCD2, NUDCD3, NUDT1, NUDT12, NUDT13,
NUDT15, NUDT16, NUDT16L1, NUDT17, NUDT18, NUDT2, NUDT21, NUDT22, NUDT3, NUDT4, NUDT4B, NUDT5, NUDT6, NUDT7, NUDT8, NUDT9, NUF2, NUFIP1, NUFIP2, NUMA1, NUMB, NUMBL, NUP107, NUP133, NUP153,
NUP155, NUP160, NUP188, NUP205, NUP210L, NUP214, NUP35, NUP37, NUP42, NUP43, NUP50, NUP54, NUP58, NUP62, NUP85, NUP88, NUP93, NUP98, NUPR1, NUS1, NUSAP1, NUTF2, NUTM1, NVL, NWD1,
NXF1, NXN, NXPH2, NXT1, NXT2, NYAP1, OARD1, OAS2, OAT, OAZ1, OAZ2, OAZ3, OBI1, OBSL1, OCEL1, OCIAD1, OCIAD2, OCLN, ODAD1, ODAD2, ODAD3, ODAD4, ODC1, ODF1, ODF2,
ODF2L, ODR4, OFCC1, OFD1, OGA, OGDH, OGDHL, OGFOD1, OGFOD2, OGG1, OGT, OIP5, OLA1, OLFM2, OLFM3, OLFML2B, OLFML3, OLIG2, OLIG3, OMA1, OOSP4B, OPA1, OPA3, OPALIN, OPN3,
OPRD1, OPTN, OR10A5, OR10X1, OR13C2, OR1L3, OR2AG2, OR4C5, OR4D11, OR4K14, OR4K5, OR51B6, OR51E2, OR51G1, OR51J1, OR51V1, OR52K1, OR52N1, OR5A2, OR5M11, OR6C2, OR9G4, ORAI1, ORAI3, ORC1,
ORC2, ORC3, ORC4, ORC5, ORMDL1, ORMDL2, ORMDL3, OS9, OSBP, OSBP2, OSBPL10, OSBPL11, OSBPL1A, OSBPL2, OSBPL3, OSBPL6, OSBPL7, OSBPL9, OSCP1, OSER1, OSGEP, OSGEPL1, OSGIN2, OSM, OSR2,
OST4, OSTF1, OSTM1, OTOA, OTOF, OTUB1, OTUB2, OTUD3, OTUD4, OTUD5, OTUD7A, OTUD7B, OTULIN, OTULINL, OTX1, OVCA2, OVOL3, OXA1L, OXCT1, OXLD1, OXNAD1, OXR1, OXSM, OXSR1, P2RX3,
P2RX5, P2RX7, P2RY1, P2RY10, P2RY11, P2RY12, P2RY2, P2RY8, P3H1, P3H2, P3H3, P3H4, P4HA1, P4HA2, P4HB, P4HTM, PA2G4, PAAF1, PAAT, PABIR1, PABIR2, PABIR3, PABPC1, PABPC1L, PABPC4,
PABPN1, PACC1, PACRG, PACRGL, PACS1, PACSIN2, PACSIN3, PADI1, PADI4, PADI6, PAEP, PAF1, PAFAH1B1, PAFAH1B2, PAFAH1B3, PAFAH2, PAGR1, PAH, PAICS, PAIP2, PAIP2B, PAK1, PAK1IP1, PAK2, PAK3,
PAK4, PAK6, PALB2, PALD1, PALLD, PALM, PALM2AKAP2, PALMD, PALS1, PALS2, PAM, PAM16, PAMR1, PAN2, PAN3, PANK1, PANK2, PANK3, PANX1, PAPLN, PAPOLA, PAPOLG, PAPSS1, PAPSS2, PAQR3,
PAQR4, PAQR9, PARD6A, PARD6B, PARK7, PARL, PARM1, PARN, PARP1, PARP10, PARP12, PARP15, PARP16, PARP2, PARP3, PARP6, PARP8, PARPBP, PARS2, PARVB, PASK, PATL1, PATL2, PATZ1, PAWR,
PAX5, PAX6, PAX9, PAXBP1, PAXIP1, PBDC1, PBK, PBLD, PBRM1, PBX1, PBX2, PBX3, PBXIP1, PC, PCBD1, PCBD2, PCBP1, PCBP2, PCBP4, PCCA, PCCB, PCDH1, PCDH15, PCDH17, PCDH18,
PCDH19, PCDH8, PCDH9, PCDHA3, PCDHA4, PCDHAC2, PCDHB10, PCDHB13, PCDHB15, PCDHB2, PCDHB3, PCDHB4, PCDHB5, PCDHB7, PCDHGA10, PCDHGA11, PCDHGB1, PCDHGB2, PCDHGB6, PCDHGB7, PCDHGC3, PCED1A, PCED1B, PCGF1, PCGF2,
PCGF5, PCGF6, PCID2, PCIF1, PCK1, PCK2, PCLAF, PCLO, PCM1, PCNA, PCNP, PCNT, PCNX3, PCNX4, PCOLCE, PCP4, PCSK1, PCSK2, PCSK4, PCSK5, PCSK7, PCSK9, PCTP, PCYT1A, PCYT1B,
PCYT2, PDAP1, PDCD1, PDCD10, PDCD11, PDCD1LG2, PDCD2, PDCD4, PDCD5, PDCD6, PDCD6IP, PDCD7, PDCL, PDCL3, PDE10A, PDE11A, PDE12, PDE1A, PDE1B, PDE2A, PDE3A, PDE4A, PDE4B, PDE4C, PDE4D,
PDE5A, PDE6D, PDE7A, PDE7B, PDE8A, PDE9A, PDF, PDGFA, PDGFD, PDGFRA, PDHA1, PDHB, PDHX, PDIA4, PDIA6, PDIK1L, PDK1, PDK2, PDK3, PDLIM1, PDLIM3, PDLIM4, PDLIM5, PDLIM7, PDP1,
PDP2, PDRG1, PDS5A, PDSS1, PDSS2, PDXK, PDZD11, PDZD2, PDZD7, PDZD8, PDZD9, PDZK1, PDZRN3, PEA15, PEAK1, PEAR1, PEBP1, PECAM1, PECR, PEDS1, PEDS1-UBE2V1, PEF1, PEG3, PELI1, PELI2,
PELI3, PELP1, PEMT, PENK, PEPD, PER1, PER3, PERP, PES1, PET100, PET117, PEX1, PEX10, PEX11A, PEX11B, PEX11G, PEX12, PEX13, PEX19, PEX2, PEX3, PEX39, PEX5L, PEX6, PEX7,
PFAS, PFDN1, PFDN2, PFDN4, PFDN5, PFDN6, PFKFB2, PFKFB3, PFKFB4, PFKL, PFKM, PFN1, PFN2, PFN3, PFN4, PGAM1, PGAM2, PGAM5, PGAP1, PGAP2, PGAP4, PGBD1, PGBD2, PGBD3, PGBD4,
PGBD5, PGD, PGGT1B, PGK1, PGLS, PGM1, PGM2, PGM2L1, PGM3, PGP, PGPEP1, PGRMC1, PGRMC2, PGS1, PHACTR1, PHACTR2, PHACTR3, PHACTR4, PHAF1, PHB1, PHB2, PHC1, PHC2, PHC3, PHETA2,
PHF1, PHF10, PHF12, PHF14, PHF19, PHF2, PHF20, PHF20L1, PHF21A, PHF21B, PHF23, PHF24, PHF3, PHF5A, PHF6, PHF7, PHF8, PHIP, PHLDA1, PHLDA2, PHLDB1, PHLDB2, PHLPP1, PHLPP2, PHOSPHO1,
PHOSPHO2, PHPT1, PHRF1, PHTF1, PHTF2, PHYH, PHYHD1, PHYHIP, PI16, PI4K2A, PI4KA, PI4KB, PIAS1, PIAS4, PIBF1, PICALM, PICK1, PIDD1, PIERCE1, PIERCE2, PIEZO2, PIF1, PIGA, PIGB, PIGBOS1,
PIGC, PIGF, PIGG, PIGH, PIGK, PIGL, PIGM, PIGN, PIGO, PIGP, PIGS, PIGT, PIGV, PIGW, PIGX, PIH1D1, PIH1D2, PIK3AP1, PIK3C2A, PIK3C3, PIK3CA, PIK3CB, PIK3CD, PIK3CG, PIK3IP1,
PIK3R1, PIK3R2, PIK3R3, PIK3R4, PIK3R5, PIK3R6, PIKFYVE, PILRA, PILRB, PIM1, PIM2, PIMREG, PINK1, PINX1, PIP4K2B, PIP4P1, PIP5K1A, PIP5K1B, PIP5KL1, PIPOX, PISD, PITPNA, PITPNC1, PITPNM1, PITPNM2,
PITPNM3, PITRM1, PITX1, PITX2, PIWIL2, PIWIL4, PJA1, PJA2, PJVK, PKD1, PKDCC, PKHD1L1, PKIA, PKIB, PKIG, PKM, PKMYT1, PKN2, PKN3, PKNOX1, PKNOX2, PKP3, PKP4, PLA1A, PLA2G12A,
PLA2G15, PLA2G4A, PLA2G4B, PLA2G4C, PLA2G6, PLA2G7, PLAA, PLAAT2, PLAAT4, PLAC8, PLAG1, PLAGL1, PLAT, PLAU, PLAUR, PLBD1, PLBD2, PLCB1, PLCB2, PLCB4, PLCD3, PLCE1, PLCG1, PLCG2, PLCH1,
PLCL2, PLCXD1, PLCXD2, PLCZ1, PLD1, PLD3, PLD5, PLD6, PLEC, PLEK, PLEK2, PLEKHA1, PLEKHA5, PLEKHA6, PLEKHA7, PLEKHA8, PLEKHB2, PLEKHF2, PLEKHG1, PLEKHG2, PLEKHG4B, PLEKHG5, PLEKHG7, PLEKHH1, PLEKHH3,
PLEKHJ1, PLEKHM1, PLEKHM3, PLEKHO2, PLGRKT, PLIN3, PLIN4, PLK1, PLK2, PLK3, PLK4, PLK5, PLOD3, PLPBP, PLPP1, PLPP3, PLPP5, PLPP6, PLPP7, PLRG1, PLS1, PLSCR1, PLSCR3, PLSCR4, PLTP,
PLXDC1, PLXDC2, PLXNA2, PLXNB1, PLXNB3, PLXNC1, PLXND1, PM20D2, PMAIP1, PMCH, PMEL, PMEPA1, PMF1, PMFBP1, PMM1, PMM2, PMP22, PMPCA, PMPCB, PMS1, PMS2, PMVK, PNISR, PNKD, PNKP,
PNMA1, PNMA5, PNMA8C, PNN, PNO1, PNOC, PNP, PNPLA1, PNPLA2, PNPLA3, PNPLA4, PNPLA5, PNPLA6, PNPLA8, PNPO, PNPT1, PNRC1, PNRC2, POC1A, POC1B, POC1B-GALNT4, POC5, PODXL, PODXL2, POFUT3,
POFUT4, POGK, POGLUT1, POGLUT2, POGLUT3, POGZ, POLA1, POLA2, POLB, POLD1, POLD3, POLD4, POLDIP2, POLDIP3, POLE, POLE2, POLE3, POLE4, POLG, POLG2, POLH, POLI, POLK, POLL, POLM,
POLQ, POLR1A, POLR1B, POLR1C, POLR1D, POLR1E, POLR1F, POLR1G, POLR1H, POLR2A, POLR2B, POLR2C, POLR2D, POLR2E, POLR2F, POLR2G, POLR2H, POLR2I, POLR2K, POLR2L, POLR2M, POLR3A, POLR3B, POLR3D, POLR3E,
POLR3F, POLR3G, POLR3GL, POLR3H, POLR3K, POM121, POM121C, POM121L2, POMGNT1, POMP, POMT1, POMT2, PON2, POP1, POP4, POP5, POP7, POR, PORCN, POT1, POU1F1, POU2AF1, POU2AF2, POU2F1, POU2F2,
POU2F3, POU3F2, POU3F3, POU4F2, POU6F1, POU6F2, PPA1, PPA2, PPAN, PPARA, PPARD, PPARG, PPARGC1A, PPARGC1B, PPAT, PPCDC, PPCS, PPEF1, PPFIA1, PPFIA2, PPFIA3, PPFIA4, PPFIBP1, PPFIBP2, PPHLN1,
PPIA, PPIB, PPID, PPIE, PPIF, PPIG, PPIH, PPIL2, PPIL3, PPIL4, PPIL6, PPIP5K2, PPM1A, PPM1B, PPM1D, PPM1F, PPM1G, PPM1H, PPM1K, PPM1L, PPM1M, PPM1N, PPME1, PPOX, PPP1CB,
PPP1CC, PPP1R10, PPP1R11, PPP1R12A, PPP1R12B, PPP1R12C, PPP1R13L, PPP1R14B, PPP1R15A, PPP1R15B, PPP1R16B, PPP1R1B, PPP1R1C, PPP1R2, PPP1R21, PPP1R2C, PPP1R35, PPP1R36, PPP1R37, PPP1R3D, PPP1R3E, PPP1R3F, PPP1R8, PPP1R9B, PPP2CA,
PPP2CB, PPP2R1A, PPP2R1B, PPP2R2A, PPP2R2C, PPP2R2D, PPP2R3A, PPP2R3B, PPP2R5A, PPP2R5B, PPP2R5C, PPP2R5D, PPP2R5E, PPP3CA, PPP3R1, PPP4C, PPP4R1, PPP4R2, PPP4R3A, PPP4R3B, PPP5C, PPP5D1P, PPP6C, PPP6R1, PPP6R2,
PPP6R3, PPRC1, PPT1, PPT2, PPTC7, PPWD1, PPY, PQBP1, PRAC1, PRADC1, PRAF2, PRAG1, PRAMEF1, PRAMEF14, PRAMEF2, PRC1, PRCC, PRCD, PRCP, PRDM1, PRDM10, PRDM11, PRDM12, PRDM13, PRDM14,
PRDM2, PRDM5, PRDM6, PRDM8, PRDX1, PRDX2, PRDX3, PRDX4, PRDX5, PRDX6, PRELID1, PRELID2, PRELID3A, PRELID3B, PREP, PREPL, PRH1, PRICKLE1, PRICKLE3, PRICKLE4, PRIM1, PRIM2, PRIMPOL, PRKAA1, PRKAB1,
PRKAB2, PRKACA, PRKACB, PRKAG1, PRKAG2, PRKAR1A, PRKAR2A, PRKAR2B, PRKCE, PRKCG, PRKCH, PRKCI, PRKCQ, PRKCSH, PRKCZ, PRKD1, PRKD2, PRKDC, PRKG1, PRKG2, PRKN, PRKRA, PRKRIP1, PRLHR, PRMT1,
PRMT2, PRMT2IP, PRMT3, PRMT5, PRMT7, PRMT9, PRND, PRNP, PROCA1, PROCR, PROK2, PROKR1, PRORP, PROSER1, PROSER3, PRPF18, PRPF19, PRPF31, PRPF38A, PRPF38B, PRPF4, PRPF40A, PRPF40B, PRPF6, PRPF8,
PRPS1, PRPSAP1, PRPSAP2, PRR11, PRR13, PRR14, PRR14L, PRR15, PRR3, PRR36, PRR4, PRR5L, PRR7, PRRC1, PRRC2A, PRRC2C, PRRG2, PRRG4, PRRT1, PRRT2, PRRT3, PRSS12, PRSS16, PRSS2, PRSS23,
PRSS27, PRSS3, PRSS48, PRSS50, PRUNE1, PRUNE2, PRX, PRXL2B, PSAT1, PSCA, PSD3, PSEN1, PSENEN, PSG1, PSG11, PSG4, PSG5, PSG6, PSIP1, PSKH1, PSKH2, PSMA1, PSMA2, PSMA3, PSMA4,
PSMA5, PSMA6, PSMB1, PSMB10, PSMB3, PSMB4, PSMB5, PSMB6, PSMB7, PSMB8, PSMB9, PSMC1, PSMC2, PSMC3, PSMC3IP, PSMC4, PSMC5, PSMC6, PSMD1, PSMD11, PSMD12, PSMD13, PSMD14, PSMD2, PSMD3,
PSMD4, PSMD5, PSMD6, PSMD7, PSMD8, PSMD9, PSME2, PSME3, PSME3IP1, PSME4, PSMF1, PSMG1, PSMG2, PSMG3, PSMG4, PSORS1C1, PSORS1C2, PSPC1, PSPH, PSRC1, PSTK, PSTPIP2, PTAFR, PTAR1, PTBP1,
PTBP3, PTCD1, PTCD2, PTCD3, PTCH1, PTDSS1, PTDSS2, PTEN, PTER, PTF1A, PTGER4, PTGES2, PTGES3, PTGES3L, PTGR1, PTGR2, PTGS2, PTH, PTK2, PTK2B, PTK6, PTK7, PTMA, PTMS, PTOV1,
PTP4A1, PTP4A2, PTPA, PTPDC1, PTPMT1, PTPN1, PTPN11, PTPN12, PTPN13, PTPN14, PTPN18, PTPN2, PTPN20, PTPN21, PTPN22, PTPN23, PTPN4, PTPN6, PTPRA, PTPRB, PTPRC, PTPRCAP, PTPRD, PTPRF, PTPRG,
PTPRK, PTPRN2, PTPRO, PTPRQ, PTPRS, PTPRU, PTPRZ1, PTRH1, PTRH2, PTRHD1, PTS, PTTG1, PTTG1IP, PUF60, PUM1, PUM2, PUM3, PURA, PURB, PURG, PUS1, PUS10, PUS7, PUS7L, PUSL1,
PVALB, PVR, PVRIG, PWP1, PWWP2A, PWWP3A, PXMP2, PXT1, PXYLP1, PYCR1, PYCR2, PYCR3, PYGB, PYGM, PYGO2, PYM1, PYROXD1, PYROXD2, QARS1, QKI, QNG1, QPCTL, QPRT, QRFPR, QRICH1,
QRSL1, QSER1, QSOX2, QTGAL, QTMAN, QTRT1, QTRT2, R3HCC1, R3HCC1L, R3HDM1, R3HDM2, RAB10, RAB11A, RAB11B, RAB11FIP1, RAB11FIP2, RAB11FIP3, RAB11FIP5, RAB12, RAB13, RAB14, RAB15, RAB18, RAB1A, RAB1B,
RAB20, RAB21, RAB22A, RAB23, RAB24, RAB25, RAB26, RAB27A, RAB28, RAB29, RAB2A, RAB2B, RAB30, RAB32, RAB33B, RAB34, RAB35, RAB37, RAB39B, RAB3A, RAB3D, RAB3GAP1, RAB3GAP2, RAB3IL1, RAB40C,
RAB43, RAB4A, RAB4B, RAB5A, RAB5B, RAB5C, RAB5IF, RAB6A, RAB7A, RAB8B, RABEP2, RABEPK, RABGAP1, RABGAP1L, RABGEF1, RABGGTA, RABGGTB, RABIF, RABL2A, RABL3, RABL6, RACGAP1, RACK1, RAD1, RAD17,
RAD18, RAD21, RAD23A, RAD23B, RAD50, RAD51, RAD51AP1, RAD51AP2, RAD51B, RAD51C, RAD51D, RAD52, RAD54B, RAD54L, RAD9A, RAD9B, RADX, RAE1, RAET1G, RAET1L, RAF1, RAG1, RAI1, RAI14, RALA,
RALGAPA1, RALGAPA2, RALGAPB, RALGDS, RALGPS1, RALY, RALYL, RAMAC, RAMP1, RAN, RANBP1, RANBP10, RANBP2, RANBP3, RANBP6, RANBP9, RANGAP1, RAP1B, RAP1GAP, RAP1GAP2, RAP1GDS1, RAP2A, RAP2B, RAP2C, RAPGEF2,
RAPGEF3, RAPGEF4, RAPGEF5, RAPGEF6, RARA, RARB, RARG, RARS1, RARS2, RASA1, RASA2, RASAL2, RASD1, RASGEF1B, RASGRF1, RASGRP1, RASGRP3, RASGRP4, RASL10B, RASSF1, RASSF10, RASSF2, RASSF4, RASSF5, RASSF7,
RASSF8, RAVER1, RB1, RB1CC1, RBAK, RBAK-RBAKDN, RBBP4, RBBP5, RBBP6, RBBP7, RBBP8, RBBP8NL, RBBP9, RBCK1, RBFA, RBFOX2, RBFOX3, RBIS, RBKS, RBL1, RBM10, RBM11, RBM12, RBM12B, RBM14,
RBM15, RBM15B, RBM17, RBM18, RBM19, RBM20, RBM22, RBM23, RBM24, RBM25, RBM26, RBM27, RBM28, RBM3, RBM33, RBM34, RBM38, RBM39, RBM4, RBM42, RBM44, RBM45, RBM47, RBM48, RBM4B,
RBM5, RBM6, RBM7, RBM8A, RBMS2, RBMX, RBMX2, RBMXL3, RBP1, RBP4, RBP5, RBPJ, RBPJL, RBPMS, RBSN, RBX1, RC3H1, RC3H2, RCAN1, RCAN2, RCBTB2, RCC1, RCC1L, RCC2, RCCD1,
RCE1, RCHY1, RCL1, RCN1, RCN2, RCN3, RCOR1, RCOR2, RCOR3, RDH10, RDH11, RDH13, RDM1, RDX, REC8, RECQL, RECQL5, REDIC1, REEP3, REEP4, REEP5, REEP6, REL, RELA, RELB,
RELCH, RELN, REM2, REPIN1, REPS1, RERE, RERGL, RESF1, REST, RETN, RETREG1, RETREG2, RETREG3, RETSAT, REV1, REV3L, REX1BD, REXO1, REXO2, REXO4, REXO5, RFC1, RFC2, RFC3, RFC4,
RFC5, RFESD, RFFL, RFK, RFLNA, RFT1, RFTN1, RFWD3, RFX1, RFX2, RFX3, RFX4, RFX5, RFX7, RFX8, RFXANK, RGL1, RGL2, RGL4, RGMA, RGMB, RGP1, RGPD8, RGS1, RGS10,
RGS12, RGS16, RGS2, RGS20, RGS3, RGS5, RGS6, RGS9, RGS9BP, RGSL1, RHAG, RHBDD2, RHBDD3, RHBDF1, RHBDF2, RHBDL3, RHBG, RHCE, RHEB, RHEBL1, RHEX, RHNO1, RHOA, RHOB, RHOC,
RHOF, RHOG, RHOH, RHOJ, RHOQ, RHOT1, RHOT2, RHPN1, RIBC1, RIBC2, RIC1, RIC3, RIC8A, RIC8B, RICTOR, RIDA, RIF1, RIGI, RIIAD1, RILP, RIMBP2, RIMKLA, RIMKLB, RIMOC1, RIMS2,
RIN1, RIN2, RING1, RINT1, RIOK1, RIOK2, RIOK3, RIOX1, RIOX2, RIPK1, RIPK2, RIPK3, RIPK4, RIPOR2, RIPPLY2, RIPPLY3, RIT1, RITA1, RLF, RLIG1, RLIM, RMC1, RMDN1, RMDN2, RMDN3,
RMI1, RMI2, RMND1, RMND5A, RMND5B, RMP64, RNASE4, RNASE6, RNASEH1, RNASEH2A, RNASEH2B, RNASEH2C, RNASEK, RNASEK-C17orf49, RNASET2, RND1, RND2, RND3, RNF10, RNF103, RNF11, RNF111, RNF113A, RNF114, RNF115,
RNF121, RNF123, RNF126, RNF13, RNF130, RNF135, RNF138, RNF139, RNF14, RNF141, RNF144B, RNF145, RNF146, RNF148, RNF149, RNF150, RNF151, RNF152, RNF157, RNF166, RNF167, RNF168, RNF169, RNF175, RNF181,
RNF183, RNF185, RNF187, RNF19A, RNF19B, RNF20, RNF207, RNF208, RNF212, RNF212B, RNF213, RNF214, RNF215, RNF216, RNF220, RNF225, RNF25, RNF26, RNF31, RNF32, RNF34, RNF38, RNF4, RNF40, RNF41,
RNF43, RNF44, RNF5, RNF6, RNF7, RNFT1, RNFT2, RNGTT, RNH1, RNMT, RNPC3, RNPEPL1, RNPS1, RO60, ROBO3, ROCK2, ROGDI, ROM1, ROR1, RORA, RP9, RPA2, RPA3, RPAIN, RPAP1,
RPAP2, RPAP3, RPE, RPF1, RPF2, RPGR, RPGRIP1, RPGRIP1L, RPIA, RPL10, RPL10A, RPL11, RPL12, RPL13, RPL13A, RPL14, RPL15, RPL17, RPL17-C18orf32, RPL18, RPL18A, RPL19, RPL21, RPL22, RPL22L1,
RPL23, RPL23A, RPL24, RPL26, RPL26L1, RPL27, RPL27A, RPL28, RPL29, RPL3, RPL30, RPL31, RPL32, RPL34, RPL35, RPL35A, RPL36, RPL36A, RPL36A-HNRNPH2, RPL36AL, RPL37, RPL37A, RPL38, RPL39, RPL39L,
RPL3L, RPL4, RPL41, RPL5, RPL6, RPL7, RPL7A, RPL7L1, RPL8, RPL9, RPLP0, RPLP1, RPLP2, RPN1, RPN2, RPP14, RPP21, RPP25L, RPP30, RPP40, RPRD1A, RPRD1B, RPRD2, RPRM, RPS10,
RPS10-NUDT3, RPS11, RPS12, RPS13, RPS14, RPS15, RPS15A, RPS16, RPS17, RPS18, RPS19, RPS19BP1, RPS2, RPS20, RPS21, RPS23, RPS24, RPS25, RPS26, RPS27, RPS27A, RPS27AP5, RPS27L, RPS28, RPS29,
RPS3, RPS3A, RPS4X, RPS4Y1, RPS5, RPS6, RPS6KA2, RPS6KA3, RPS6KB1, RPS6KB2, RPS6KC1, RPS6KL1, RPS7, RPS8, RPS9, RPSA, RPTOR, RPUSD1, RPUSD2, RPUSD3, RPUSD4, RRAGA, RRAGB, RRAGC, RRAS,
RRBP1, RRM1, RRM2, RRM2B, RRN3, RRP1, RRP12, RRP15, RRP1B, RRP36, RRP8, RRP9, RRS1, RSAD1, RSBN1, RSBN1L, RSF1, RSL1D1, RSL24D1, RSPH1, RSPH3, RSPH6A, RSPO2, RSPRY1, RSRC1,
RSRC2, RSRP1, RSU1, RTBDN, RTCA, RTEL1, RTEL1-TNFRSF6B, RTF1, RTF2, RTL10, RTN2, RTN3, RTN4, RTN4IP1, RTN4R, RTN4RL2, RTP4, RTRAF, RTTN, RUBCN, RUBCNL, RUFY1, RUNDC1, RUNDC3A, RUNX3,
RUSC1, RUSC2, RUSF1, RUVBL1, RUVBL2, RWDD1, RWDD2A, RWDD2B, RXFP3, RXFP4, RXRB, RXYLT1, RYBP, RYR2, S100A1, S100A10, S100A11, S100A13, S100A14, S100A2, S100A7A, S100PBP, S100Z, S1PR1, S1PR2,
S1PR3, SAA4, SAAL1, SAC3D1, SACK1A, SACK1B, SACK1D, SACK1E, SACK1G, SACM1L, SAE1, SAFB, SAFB2, SALL1, SALL3, SALL4, SAMD10, SAMD3, SAMD4A, SAMD4B, SAMD5, SAMD9L, SAMM50, SAMSN1, SAMTOR,
SANBR, SAP18, SAP30, SAP30BP, SAP30L, SAPCD2, SAR1A, SAR1B, SARAF, SARM1, SARNP, SARS2, SART1, SART3, SASH1, SASS6, SAT1, SAT2, SATB2, SATL1, SAV1, SAXO1, SAXO2, SAXO5, SBDS,
SBF1, SBF2, SBK1, SBK2, SBNO1, SBNO2, SBSPON, SC5D, SCAF1, SCAF11, SCAF4, SCAF8, SCAI, SCAMP1, SCAMP2, SCAMP3, SCAMP4, SCAMP5, SCAND1, SCAP, SCARB1, SCARB2, SCARF1, SCD, SCFD1,
SCFD2, SCG2, SCG5, SCGB2A1, SCGB2B2, SCGB3A2, SCIMP, SCLT1, SCLY, SCML1, SCML2, SCN1B, SCN2A, SCN3A, SCN3B, SCN9A, SCNM1, SCNN1A, SCNN1G, SCO1, SCO2, SCOC, SCP2, SCRG1, SCRIB,
SCRN2, SCRT1, SCUBE2, SCYL2, SCYL3, SDAD1, SDC2, SDC3, SDCBP, SDCBP2, SDCCAG8, SDE2, SDF2, SDF2L1, SDHA, SDHAF1, SDHAF2, SDHAF4, SDHB, SDHC, SDHD, SDK1, SDK2, SDR39U1, SDSL,
SEC11A, SEC13, SEC14L1, SEC14L2, SEC14L5, SEC16B, SEC22A, SEC22B, SEC22C, SEC23A, SEC23B, SEC23IP, SEC24A, SEC24B, SEC24C, SEC24D, SEC31A, SEC31B, SEC61A1, SEC61A2, SEC61B, SEC61G, SEC62, SEC63, SECISBP2,
SECISBP2L, SECTM1, SEH1L, SEL1L, SEL1L3, SELE, SELENOF, SELENOH, SELENOI, SELENOK, SELENOO, SELENOP, SELENOT, SELENOV, SELENOW, SELPLG, SEM1, SEMA3B, SEMA3E, SEMA4B, SEMA4C, SEMA4D, SEMA4F, SEMA6A, SEMA6D,
SENP1, SENP2, SENP3, SENP5, SENP6, SENP7, SEPHS1, SEPSECS, SEPTIN1, SEPTIN10, SEPTIN11, SEPTIN2, SEPTIN7, SEPTIN8, SEPTIN9, SERAC1, SERBP1, SERF2, SERGEF, SERHL2, SERINC1, SERINC3, SERINC4, SERINC5, SERP1,
SERPINA11, SERPINB1, SERPINB2, SERPINB5, SERPINB8, SERPINE1, SERPINF1, SERPINH1, SERPINI1, SERTAD1, SERTAD2, SERTAD3, SERTAD4, SESN1, SESN2, SESN3, SET, SETBP1, SETD1A, SETD1B, SETD2, SETD3, SETD4, SETD5, SETD6,
SETD7, SETD9, SETDB1, SETDB2, SETX, SEZ6, SEZ6L2, SF1, SF3A1, SF3A2, SF3A3, SF3B1, SF3B2, SF3B3, SF3B4, SF3B5, SF3B6, SFMBT1, SFN, SFPQ, SFR1, SFRP1, SFRP2, SFRP4, SFRP5,
SFSWAP, SFT2D1, SFT2D2, SFT2D3, SFTA2, SFTPA2, SFXN2, SFXN4, SFXN5, SGCE, SGF29, SGIP1, SGK1, SGK2, SGMS1, SGMS2, SGO1, SGO2, SGPP2, SGSM1, SGSM2, SGSM3, SGTA, SGTB, SH2B1,
SH2B2, SH2B3, SH2D2A, SH2D3A, SH2D5, SH2D6, SH2D7, SH3BGR, SH3BP1, SH3BP5, SH3BP5L, SH3GL1, SH3GL2, SH3GLB1, SH3GLB2, SH3KBP1, SH3PXD2B, SH3RF1, SH3RF2, SH3RF3, SH3TC1, SH3TC2, SH3YL1, SHANK1, SHANK2,
SHARPIN, SHB, SHBG, SHC1, SHC2, SHC3, SHC4, SHF, SHFL, SHH, SHISA2, SHISA5, SHKBP1, SHLD1, SHLD2, SHLD3, SHMT1, SHMT2, SHOC2, SHOX, SHPRH, SHQ1, SHROOM1, SHROOM3, SIAE,
SIAH1, SIAH2, SIDT1, SIDT2, SIGIRR, SIK3, SIKE1, SIL1, SIM2, SIN3A, SIN3B, SINHCAF, SIPA1, SIPA1L1, SIPA1L2, SIPA1L3, SIRAL1, SIRAL2, SIRPB2, SIRPD, SIRT1, SIRT2, SIRT3, SIRT4, SIRT5,
SIRT6, SIVA1, SIX1, SIX2, SIX3, SIX4, SIX5, SIX6, SKA1, SKA2, SKA3, SKAP1, SKIC2, SKIC3, SKIC8, SKIDA1, SKIL, SKOR2, SKP1, SKP2, SLAIN1, SLAIN2, SLAMF1, SLAMF6, SLAMF7

Transcription factor: ATF2 (activating transcription factor 2)
